Organism: Homo sapiens
Source: Probes & Drugs

Targets (10):
- SMN1 (survival of motor neuron 1, telomeric): biochemical pActivity 5.65
- ALDH1A1 (aldehyde dehydrogenase 1 family member A1): biochemical pActivity 4.4
- GAA (alpha glucosidase): biochemical pActivity 5.55
- RAD51 (RAD51 recombinase): biochemical pActivity 6.16
- MAPT (microtubule associated protein tau): biochemical pActivity 4.95
- DNAB: biochemical pActivity 5.22
- HSD17B10 (hydroxysteroid 17-beta dehydrogenase 10): biochemical pActivity 4.6
- USP2 (ubiquitin specific peptidase 2): biochemical pActivity 4.6
- MAPK1 (mitogen-activated protein kinase 1): biochemical pActivity 4.8
- LAP (Laryngeal adductor paralysis): biochemical pActivity 4.11

Compound: WAY-301647
